# positive regulation of locomotion

Organism: Sus scrofa
Source: Gene Ontology annotations
Aspect: biological process
Further genes annotated only to more specific terms: 329
Evidence codes: IEA electronic annotation; ISS sequence or structural similarity

Any process that activates or increases the frequency, rate or extent of locomotion of a cell or organism.

Genes annotated directly (2):
- BMPR2 (bone morphogenetic protein receptor type 2): involved in, IEA
- POPDC1 (popeye domain cAMP effector 1): involved in, ISS; IEA

Identifier: GO:0040017
Synonyms: up regulation of locomotion; up-regulation of locomotion; upregulation of locomotion
Parent terms: is a regulation of locomotion; is a positive regulation of biological process
Regulates: positively regulates locomotion
Child terms with annotated genes: positive regulation of chemotaxis (75); positive regulation of cell motility (324)
